response to iron ion starvation
Homo sapiens, Gene Ontology annotations

Any process that results in a change in state or activity of a cell or an organism (in terms of movement, secretion, enzyme production, gene expression, etc.) as a result of a starvation stimulus, deprivation of iron ion.

Identifier: GO:1990641
Parent terms: is a response to metal ion starvation
Aspect: biological process
Evidence codes: IBA biological aspect of ancestor; IDA direct assay

Genes annotated directly (3):
- EIF2AK1 (eukaryotic translation initiation factor 2 alpha kinase 1): involved in, IDA PMID:11036079
- HFE (homeostatic iron regulator): involved in, IBA
- DELE1 (DAP3 binding cell death enhancer 1): involved in, IDA PMID:37327776
